Organism: Homo sapiens
Source: Enrichr library BioPlex 2017
Set type: proteins that physically interact with the named protein or belong to its complex
Resource: http://bioplex.hms.harvard.edu/

Genes (10):
- SYT12 (synaptotagmin 12)
- DOCK5 (dedicator of cytokinesis 5)
- SNX21 (sorting nexin family member 21)
- PRMT6 (protein arginine methyltransferase 6)
- TSPYL6 (TSPY like 6)
- SYT3 (synaptotagmin 3)
- BBS7 (Bardet-Biedl syndrome 7)
- NXPH2 (neurexophilin 2)
- SYT6 (synaptotagmin 6)
- ALOX5 (arachidonate 5-lipoxygenase)

Set: MADD
